Gene list: Serine-type Peptidase Activity (GO:0008236)
Species: Homo sapiens
Database: Enrichr library GO Molecular Function 2026
Set type: genes annotated to a Gene Ontology molecular function
Resource: http://www.geneontology.org/

Genes (173):
HTRA4, CFD, MASP2, PRSS51, PLAT, MMP12, HTRA3, TMPRSS6, RHBDL3, MMP3, KLK8, CMA1, CTRB1, KLK15, PREP, CTRB2, PRSS41, TMPRSS2, F11, GZMM, TMPRSS7, KLK12, TLL1, MMP10, SEC11A,
PRSS57, C1R, PRSS1, KLK1, PRSS3, ST14, PRTN3, PCSK5, F7, PRRG4, KLK6, KLK11, MBTPS1, KLK2, PRSS21, LTF, CTSG, KLK13, PRSS48, TMPRSS3, RHBDD1, PRSS55, CTRL, MMP11, MMP2,
PRSS37, PCSK6, RHBDL2, ELANE, PRRG1, RHBDF2, TYSND1, TPP1, PRSS56, ENDOU, MMP8, TMPRSS12, MMP1, DPP7, HTRA1, HTRA2, PCSK7, TMPRSS15, KLK3, TMPRSS11D, RHBDD3, CELA1, CELA2A, F3, MMP14,
PRSS22, KLK14, CLPP, ACR, CTSV, PRSS50, PARL, TPSD1, ADAM8, MMP19, FAP, TMPRSS4, PRSS16, TMPRSS5, CELA3B, KLK5, TMPRSS11A, MMP7, TPSAB1, TMPRSS11E, PRSS53, TMPRSS11F, HABP2, RHBDF1, ACOT2,
GZMH, PLAU, PRSS33, PCSK1, PRSS8, KLK7, CTSK, CFB, RHBDL1, CORIN, AZU1, RELN, FAM111B, PCSK4, BMP1, PROZ, PRSS54, PRSS2, MMP9, TLL2, GZMB, C1S, TMPRSS13, NAALAD2, PRRG2,
PRSS58, HGFAC, PCSK9, CELA2B, SEC11C, GZMK, PRSS36, FURIN, F10, CELA3A, PRRG3, APEH, KLK4, TMPRSS11B, KLK10, CTRC, OVCH2, CTSH, CTSS, MASP1, MMP13, TMPRSS9, C1RL, FAM111A, DAG1,
PRSS27, PRSS12, TPSG1, HGF, PROC, PLG, HPR, GZMA, LPA, PRSS38, DPP4, KLK9, CFI, KLKB1, HPN, TPSB2, F9, HP, F2, UBAC2, F12, C2, PCSK2
